Prostate_Hendriksen06_11genes
Homo sapiens, GeneSigDB

Table S3c. AR pathway genes differentially expressed between normal prostate  low- and highgrade PC and metastases. 11 genes: high expression in PC and lymph node metastases compared to normal prostate

Tissue: Prostate
Study organism: Human
Platform: Custom cDNA Array
Source paper: PMID 16707422, tableS3c1

Genes (10):
AMACR C19orf48P DHFR ISG15 KIF22 KNSTRN NOL8 POLR1F SIM2 USP47
